GOBP_POSITIVE_REGULATION_OF_CELLULAR_RESPONSE_TO_INSULIN_STIMULUS
Mus musculus, MSigDB 2026.2.Mm, GO biological process

positive regulation of cellular response to insulin stimulus

Exact source: GO:1900078

Members (47):
Marcks Ide Echdc3 Sorbs1 Atp6v1h Atp6v0a2 Src Serpina12 Igf2 C1qtnf12 Adipor1 Ins1 Erfe Myo1c Ptpn1 Osbpl8 Myo5a Atp6v1c1 Atp6v0e Atp6v1g1 Prkcz Ctsd Snx5 Lep Ins2
Irs1 Ptpn2 Agt Zbtb7b Atp6v0d1 Atp6v0b Atp6v1f Sorl1 Gkap1 Mfn2 Pak1 Esrra C1qtnf9 Atp6v1d Opa1 Ptpn11 Atp6v1a Tsc2 Sirt1 Atp6v0c Nr1h4 Nucks1
